GO term: cytokine precursor processing
Species: Gallus gallus
Database: Gene Ontology annotations
Description: The cleavage of a peptide bond in a precursor form of a cytokine, resulting in the mature (active) form of the cytokine.
Identifier: GO:0140447
Parent terms: is a signaling receptor ligand precursor processing; part of cytokine production
Aspect: biological process
Evidence codes: IEA electronic annotation

Genes annotated directly (3):
- ADAM17 (ADAM metallopeptidase domain 17): involved in, IEA
- FURIN (furin, paired basic amino acid cleaving enzyme): involved in, IEA
- PCSK5 (proprotein convertase subtilisin/kexin type 5): involved in, IEA
